Gene set: PMC2995824__F1
Species: Homo sapiens
Database: Harmonizome dataset PFOCR Pathway Figure Associations 2024
Description: Regulation of muscle protein synthesis (Pathway Figure Optical Character Recognition, )
Study: PMC2995824
Link: https://pfocr.wikipathways.org/figures/PMC2995824__F1.html
Set type: pathway
Association: protein-pathway associations extracted from figures in published literature
Measurement: association by literature curation

Genes (8):
- DEPTOR (DEP domain containing MTOR interacting protein)
- EIF4E (eukaryotic translation initiation factor 4E)
- MTOR (mechanistic target of rapamycin kinase)
- PRR5 (proline rich 5)
- RHEB (Ras homolog, mTORC1 binding)
- RICTOR (RPTOR independent companion of MTOR complex 2)
- TSC1 (TSC complex subunit 1)
- TSC2 (TSC complex subunit 2)
